DUSP5 (Homo sapiens): relations recorded in MSigDB transcription factor motif sets

DUSP5 has its expression controlled by E4F1; ETV4; GABPA; GABPB2; GCM1; HAND1; PAX4; PBX1; PITX2; POU3F2; SMAD1; SMAD4; SOX5; SP1; SRF; SRY; TCF3.